phagolysosome assembly
Gallus gallus, Gene Ontology annotations

The process that results in the fusion of a phagosome, a vesicle formed by phagocytosis, with a lysosome.

Identifier: GO:0001845
Parent terms: is a lysosome organization; is a vesicle organization; is a organelle assembly; part of phagocytosis; part of phagosome maturation
Child terms with annotated genes: phagosome-lysosome fusion (9)
Aspect: biological process
Evidence codes: IBA biological aspect of ancestor

Genes annotated directly (2):
- RAB14 (RAB14, member RAS oncogene family): involved in, IBA
- SRPX (sushi repeat containing protein X): involved in, IBA

Further genes annotated to more specific terms (9):
- PIKFYVE (phosphoinositide kinase, FYVE-type zinc finger containing)
- RAB20 (RAB20, member RAS oncogene family)
- RAB34 (RAB34, member RAS oncogene family)
- RAB38 (RAB38, member RAS oncogene family)
- RAB39A (RAB39A, member RAS oncogene family)
- RAB42 (RAB42, member RAS oncogene family)
- RAB7A (RAB7A, member RAS oncogene family)
- RAB7B (RAB7B, member RAS oncogene family)
- TMEM175 (transmembrane protein 175)
